Set: RELT
Species: Homo sapiens
Database: Enrichr library BioPlex 2017
Set type: proteins that physically interact with the named protein or belong to its complex
Resource: http://bioplex.hms.harvard.edu/

Genes (13):
- IL4R (interleukin 4 receptor)
- STK39 (serine/threonine kinase 39)
- IL17RD (interleukin 17 receptor D)
- MAS1 (MAS1 proto-oncogene, G protein-coupled receptor)
- RAB11FIP1 (RAB11 family interacting protein 1)
- ACOT7 (acyl-CoA thioesterase 7)
- TGFBR2 (transforming growth factor beta receptor 2)
- MANSC1 (MANSC domain containing 1)
- OXSR1 (oxidative stress responsive kinase 1)
- RUSF1 (RUS family member 1)
- RELL2 (RELT like 2)
- HEPACAM2 (HEPACAM family member 2)
- TPCN2 (two pore segment channel 2)
